Organism: Homo sapiens
Source: Harmonizome dataset HMDB Metabolites of Enzymes
Set type: metabolite
Association: protein-metabolite associations by manual literature curation
Measurement: association by literature curation

Genes (34):
APOA1, APOA4, APOA5, APOB, APOC3, APOE, CD36, CEL, CES1, CETP, CPT1A, CPT1B, CPT2, DGAT1, DGAT2, LIPA, LIPC, LIPE, LIPF, LIPG, LPL, MGLL, MOGAT1, MOGAT2, MOGAT3,
MTTP, P4HB, PLB1, PNLIP, PNLIPRP1, PNLIPRP2, PNPLA3, PNPLA4, SLC27A1

Gene list: TG(20:3n6/20:3n6/22:5(4Z,7Z,10Z,13Z,16Z))
Link: http://www.hmdb.ca/metabolites/HMDB53873
